# phosphotransferase activity, alcohol group as acceptor (GO:0016773)

Organism: Danio rerio
Source: FishEnrichr library GO Molecular Function 2018
Set type: genes annotated to a Gene Ontology molecular function

Genes (102):
- ccnj (cyclin J)
- ccnd1 (cyclin D1)
- pkmb (pyruvate kinase M1/2b)
- pik3c2b (phosphatidylinositol-4-phosphate 3-kinase, catalytic subunit type 2 beta)
- gk5 (glycerol kinase 5)
- ccnd2b (cyclin D2, b)
- pik3cb (phosphatidylinositol-4,5-bisphosphate 3-kinase, catalytic subunit beta)
- prpf4ba (pre-mRNA processing factor 4Ba)
- mvk (mevalonate kinase)
- si:ch211-152f23
- pi4kab (phosphatidylinositol 4-kinase, catalytic, alpha b)
- bub1bb (BUB1 mitotic checkpoint serine/threonine kinase Bb)
- ccnb2 (cyclin B2)
- fyna (FYN proto-oncogene, Src family tyrosine kinase a)
- si:ch211-1i11
- fam20cl (family with sequence similarity 20 member C, like)
- ccnb1 (cyclin B1)
- si:ch211-132b12
- pdxka (pyridoxal (pyridoxine, vitamin B6) kinase a)
- pik3c3 (phosphatidylinositol 3-kinase, catalytic subunit type 3)
- glyctk (glycerate kinase)
- csnk1a1 (casein kinase 1, alpha 1)
- dolk (dolichol kinase)
- rfk (riboflavin kinase)
- adka (adenosine kinase a)
- coasy (Coenzyme A synthase)
- xylb (xylulokinase homolog (H. influenzae))
- pink1 (PTEN induced kinase 1)
- map3k5 (mitogen-activated protein kinase kinase kinase 5)
- ccne2 (cyclin E2)
- peak1 (pseudopodium-enriched atypical kinase 1)
- zgc:172295 (zgc:172295)
- ccng2 (cyclin G2)
- papss1 (3'-phosphoadenosine 5'-phosphosulfate synthase 1)
- adkb (adenosine kinase b)
- fam20ca (FAM20C golgi associated secretory pathway kinase a)
- bub1 (BUB1 mitotic checkpoint serine/threonine kinase)
- eif2ak3 (eukaryotic translation initiation factor 2 alpha kinase 3)
- papss2b (3'-phosphoadenosine 5'-phosphosulfate synthase 2b)
- grk3 (G protein-coupled receptor kinase 3)
- ccne1 (cyclin E1)
- ccni (cyclin I)
- lrrc1 (leucine rich repeat containing 1)
- spega (striated muscle enriched protein kinase a)
- pik3c2a (phosphatidylinositol-4-phosphate 3-kinase, catalytic subunit type 2 alpha)
- riok2 (RIO kinase 2 (yeast))
- wee2 (WEE2 oocyte meiosis inhibiting kinase)
- dcakd (dephospho-CoA kinase domain containing)
- ccnd3 (cyclin D3)
- fcsk (fucose kinase)
- cdkl1 (cyclin dependent kinase like 1 (CDC2 related kinase))
- map3k15 (mitogen-activated protein kinase kinase kinase 15)
- ccno (cyclin O)
- pkz (protein kinase containing Z-DNA binding domains)
- ccni2 (cyclin I family, member 2)
- pdxkb (pyridoxal (pyridoxine, vitamin B6) kinase b)
- ccng1 (cyclin G1)
- shpk (sedoheptulokinase)
- ccnf (cyclin F)
- bub1ba (BUB1 mitotic checkpoint serine/threonine kinase Ba)
- eif2ak1 (eukaryotic translation initiation factor 2 alpha kinase 1)
- ccna2 (cyclin A2)
- pkmyt1 (protein kinase, membrane associated tyrosine/threonine 1)
- tkfc (triokinase/FMN cyclase)
- papss2a (3'-phosphoadenosine 5'-phosphosulfate synthase 2a)
- galk2 (galactokinase 2)
- ccnd2a (cyclin D2, a)
- fam20b (FAM20B glycosaminoglycan xylosylkinase)
- pdik1l (PDLIM1 interacting kinase 1 like)
- pik3cd (phosphatidylinositol-4,5-bisphosphate 3-kinase, catalytic subunit delta)
- erbb3b (erb-b2 receptor tyrosine kinase 3b)
- fam20cb (FAM20C golgi associated secretory pathway kinase b)
- ippk (inositol-pentakisphosphate 2-kinase)
- stk3 (serine/threonine kinase 3 (STE20 homolog, yeast))
- pkma (pyruvate kinase M1/2a)
- gkup (glucuronokinase with putative uridyl pyrophosphorylase)
- pik3cg (phosphatidylinositol-4,5-bisphosphate 3-kinase, catalytic subunit gamma)
- pomk (protein O-mannose kinase)
- si:ch211-63o20
- dapk3 (death associated protein kinase 3)
- ccnjl (cyclin J like)
- ilk (integrin linked kinase)
- pik3ca (phosphatidylinositol-4,5-bisphosphate 3-kinase, catalytic subunit alpha)
- pi4kb (phosphatidylinositol 4-kinase, catalytic, beta)
- bsk146 (brain specific kinase 146)
- clp1 (cleavage factor polyribonucleotide kinase subunit 1)
- si:rp71-17i16
- stk35l (serine/threonine kinase 35, like)
- galk1 (galactokinase 1)
- ccna1 (cyclin A1)
- obscna (obscurin, cytoskeletal calmodulin and titin-interacting RhoGEF a)
- pik3c2g (phosphatidylinositol-4-phosphate 3-kinase catalytic subunit type 2 gamma)
- eif2ak2 (eukaryotic translation initiation factor 2-alpha kinase 2)
- fam20a (FAM20A golgi associated secretory pathway pseudokinase)
- dclk2a (doublecortin like kinase 2a)
- prpf4bb (pre-mRNA processing factor 4Bb)
- stk35 (serine/threonine kinase 35)
- camk4 (calcium/calmodulin dependent protein kinase IV)
- pip5k1aa (phosphatidylinositol-4-phosphate 5-kinase, type I, alpha, a)
- pi4kaa (phosphatidylinositol 4-kinase, catalytic, alpha a)
- zgc:158659 (zgc:158659)
- ccnb3 (cyclin B3)
